positive regulation of Notch signaling pathway
Homo sapiens, Harmonizome dataset GO Biological Process Annotations 2023

Any process that activates or increases the frequency, rate or extent of the Notch signaling pathway. (Gene Ontology, GO_0045747)

Link: http://amigo.geneontology.org/amigo/term/GO_0045747
Set type: biological process
Association: gene-biological process associations from curated gene annotations
Measurement: association by literature curation

Genes (34):
- TP63 (tumor protein p63)
- ENHO (energy homeostasis associated)
- WNT1 (Wnt family member 1)
- RMP64 (ribonuclease MRP subunit p64)
- JAG1 (jagged canonical Notch ligand 1)
- BMP2K (BMP2 inducible kinase)
- ROBO2 (roundabout guidance receptor 2)
- DLL4 (delta like canonical Notch ligand 4)
- PDCD10 (programmed cell death 10)
- ITGB1BP1 (integrin subunit beta 1 binding protein 1)
- JAG2 (jagged canonical Notch ligand 2)
- TM2D3 (TM2 domain containing 3)
- NOD2 (nucleotide binding oligomerization domain containing 2)
- TGFB2 (transforming growth factor beta 2)
- POGLUT1 (protein O-glucosyltransferase 1)
- ROBO1 (roundabout guidance receptor 1)
- ZMIZ1 (zinc finger MIZ-type containing 1)
- IL6ST (interleukin 6 cytokine family signal transducer)
- YAP1 (Yes1 associated transcriptional regulator)
- PRKCI (protein kinase C iota)
- SRC (SRC proto-oncogene, non-receptor tyrosine kinase)
- AAK1 (AP2 associated kinase 1)
- GATA5 (GATA binding protein 5)
- CCN3 (cellular communication network factor 3)
- TSPAN5 (tetraspanin 5)
- LOC100996717
- NOTCH2NLA (notch 2 N-terminal like A)
- MESP1 (mesoderm posterior bHLH transcription factor 1)
- EPN2 (epsin 2)
- TSPAN14 (tetraspanin 14)
- LOC100996763
- STAT3 (signal transducer and activator of transcription 3)
- DLL1 (delta like canonical Notch ligand 1)
- NOS3 (nitric oxide synthase 3)
